Set: ing3
Organism: Homo sapiens
Source: Harmonizome dataset GeneRIF Biological Term Annotations
Set type: biological term
Association: gene-biological term associations from literature-supported statements describing functions of genes
Measurement: association by literature curation
inhibitor of growth family, member 3. The protein encoded by this gene is similar to ING1, a tumor suppressor protein that can interact with TP53, inhibit cell growth, and induce apoptosis. This protein contains a PHD-finger, which is a common motif in proteins involved in chromatin remodeling. This gene can activate p53 trans-activated promoters, including promoters of p21/waf1 and bax. Overexpression of this gene has been shown to inhibit cell growth and induce apoptosis. Allelic loss and reduced expression of this gene were detected in head and neck cancers. Two alternatively spliced transcript variants encoding different isoforms have been observed. [provided by RefSeq, Jul 2008] (NCBI Entrez Gene Database, 54556)

Genes (2):
ING3, SKP2
